# TARS2

Organism: Homo sapiens
Source: miEAA, miRTarBase mature

microRNAs (12):
hsa-miR-6890-3p hsa-miR-216a-5p hsa-miR-4279 hsa-miR-1304-3p hsa-miR-498-5p hsa-miR-6722-5p hsa-miR-1247-3p hsa-miR-6736-3p hsa-miR-4772-3p hsa-miR-484 hsa-miR-1976 hsa-miR-6787-3p
